Synthesis of GDP-mannose
Rattus norvegicus, Reactome, Enrichment Map gene sets

Identifier: 10185621
Note: members projected from human orthologs

Genes (6):
- Gmppa (GDP-mannose pyrophosphorylase A)
- Gmppb (GDP-mannose pyrophosphorylase B)
- Hk1 (hexokinase 1)
- Mpi (mannose phosphate isomerase)
- Pmm1 (phosphomannomutase 1)
- Pmm2 (phosphomannomutase 2)
